Organism: Rattus norvegicus
Source: Gene Ontology annotations
Aspect: cellular component
Evidence codes: IBA biological aspect of ancestor; IEA electronic annotation; ISS sequence or structural similarity

Genes annotated directly (10):
- Atp6v0a1 (ATPase H+ transporting V0 subunit a1): part of, IEA; ISS
- Tcirg1 (T-cell immune regulator 1, ATPase H+ transporting V0 subunit A3): part of, IEA
- Atp6ap2 (ATPase H+ transporting accessory protein 2): part of, ISS
- Atp6v0a2 (ATPase H+ transporting V0 subunit a2): part of, IEA
- Atp6v0a4 (ATPase H+ transporting V0 subunit a4): part of, IEA
- Atp6v0c (ATPase H+ transporting V0 subunit C): part of, ISS
- Atp6v0e2 (ATPase, H+ transporting V0 subunit e2): part of, ISS; IBA
- Atp6v0e1 (ATPase H+ transporting V0 subunit e1): part of, IBA
- Rnasek (ribonuclease K): part of, IBA
- Bacc1 (BPTF associated chromatin complex component 1): part of, IBA

GO term: vacuolar proton-transporting V-type ATPase, V0 domain
The V0 domain of a proton-transporting V-type ATPase found in the vacuolar membrane.
Identifier: GO:0000220
Synonyms: vacuolar hydrogen ion-transporting ATPase V0 domain
Parent terms: is a proton-transporting V-type ATPase, V0 domain; part of vacuolar proton-transporting V-type ATPase complex
